Lepilemur microdon: curated Gene Ontology annotations
Source: UniProt-GOA
Evidence codes: ISS sequence or structural similarity

mitochondrial inner membrane (cellular component, GO:0005743)
- MT-CYB (Cytochrome b): located in, ISS
